L3MBTL1 (Homo sapiens): relations recorded in curated interaction databases

L3MBTL1 interacts with AKAP8 (IntAct/BioGRID) [PMID 27705803]; AKAP8L (IntAct/BioGRID) [PMID 27705803]; ANAPC1 (IntAct/BioGRID) [PMID 24981860, 27705803, 28514442, 33961781]; ANAPC5 (IntAct/BioGRID) [PMID 24981860, 28514442, 33961781]; ATAD3A (IntAct/BioGRID) [PMID 27705803]; ATP2A2 (IntAct/BioGRID) [PMID 27705803]; ATP5MK (IntAct/BioGRID) [PMID 27705803]; BCOR (IntAct/BioGRID) [PMID 28514442, 33961781]; BRCA2 (IntAct/BioGRID) [PMID 28514442, 33961781]; CBX2 (IntAct/BioGRID) [PMID 28514442, 33961781]; CBX3 (IntAct/DIP/BioGRID/HPRD) [PMID 17468742, 17540172]; CBX5 (BioGRID) [PMID 17540172]; CDC37 (IntAct/BioGRID) [PMID 27705803]; CDC45 (IntAct/DIP/BioGRID) [PMID 21149733]; DNAJA4 (IntAct/BioGRID) [PMID 24981860]; DNAJB6 (IntAct/BioGRID) [PMID 24981860, 27705803]; DYNLL1 (IntAct/BioGRID) [PMID 24981860]; E2F6 (DIP) [PMID 17468742]; EHMT1 (IntAct/BioGRID) [PMID 28514442, 33961781]; EHMT2 (IntAct/DIP/BioGRID) [PMID 17468742, 28514442, 33961781]; EPHA1 (IntAct) [PMID 31413325]; ETV6 (BioGRID/HPRD) [PMID 12588862]; ETV7 (BioGRID/HPRD) [PMID 12588862]; FANCI (IntAct/BioGRID) [PMID 27705803]; FBL (IntAct/BioGRID) [PMID 27705803].
L3MBTL1 interacts with FXR2 (IntAct/BioGRID) [PMID 21653829]; GALK1 (IntAct/BioGRID) [PMID 27705803]; GLUD1 (IntAct/BioGRID) [PMID 27705803]; H1-4 (IntAct/BioGRID) [PMID 17540172, 19144645]; H1-5 (HPRD) [PMID 17540172]; H3C1 (IntAct) [PMID 16415788]; H3C10 (IntAct) [PMID 16415788]; H3C11 (IntAct) [PMID 16415788]; H3C12 (IntAct) [PMID 16415788]; H3C2 (IntAct) [PMID 16415788]; H3C3 (IntAct) [PMID 16415788]; H3C4 (IntAct) [PMID 16415788]; H3C6 (IntAct) [PMID 16415788]; H3C7 (IntAct) [PMID 16415788]; H3C8 (IntAct) [PMID 16415788]; H4C1 (IntAct/BioGRID) [PMID 16415788, 17540172, 18026117]; H4C11 (IntAct/BioGRID) [PMID 16415788, 17540172, 18026117]; H4C12 (IntAct/BioGRID) [PMID 16415788, 17540172, 18026117]; H4C13 (IntAct/BioGRID) [PMID 16415788, 17540172, 18026117]; H4C14 (IntAct/BioGRID) [PMID 16415788, 17540172, 18026117]; H4C15 (IntAct/BioGRID) [PMID 16415788, 17540172, 18026117]; H4C16 (IntAct/BioGRID) [PMID 16415788, 17540172, 18026117]; H4C2 (IntAct/BioGRID) [PMID 16415788, 17540172, 18026117]; H4C3 (IntAct/BioGRID) [PMID 16415788, 17540172, 18026117]; H4C4 (IntAct/BioGRID) [PMID 16415788, 17540172, 18026117].
L3MBTL1 interacts with H4C5 (IntAct/BioGRID) [PMID 16415788, 17540172, 18026117]; H4C6 (IntAct/BioGRID) [PMID 16415788, 17540172, 18026117]; H4C8 (IntAct/BioGRID) [PMID 16415788, 17540172, 18026117]; H4C9 (IntAct/BioGRID) [PMID 16415788, 17540172, 18026117]; HDAC1 (DIP) [PMID 17468742]; HDAC2 (DIP) [PMID 17468742]; HOXD13 (BioGRID) [PMID 33961781]; KDM5C (IntAct/DIP) [PMID 17468742]; KMT5A (BioGRID) [PMID 20870725]; KPNA1 (IntAct/BioGRID) [PMID 24981860]; L3MBTL4 (IntAct/BioGRID) [PMID 24981860]; LAS1L (IntAct/BioGRID) [PMID 27705803]; MAX (DIP) [PMID 17468742]; MCM2 (IntAct/DIP/BioGRID) [PMID 21149733, 28514442, 33961781]; MCM3 (IntAct/DIP/BioGRID) [PMID 21149733]; MCM4 (IntAct/DIP/BioGRID) [PMID 21149733, 28514442]; MCM5 (IntAct/DIP/BioGRID) [PMID 21149733]; MCM6 (IntAct/DIP/BioGRID) [PMID 21149733]; MCM7 (IntAct/DIP/BioGRID) [PMID 21149733, 27705803]; MECOM (IntAct/BioGRID) [PMID 28514442, 33961781]; MGA (DIP) [PMID 17468742]; MLF2 (IntAct/BioGRID) [PMID 24981860]; MYC (BioGRID) [PMID 35013218]; NCOR1 (DIP) [PMID 17468742]; NOL9 (IntAct/BioGRID) [PMID 27705803].
L3MBTL1 interacts with NOP56 (IntAct/BioGRID) [PMID 27705803]; NOP58 (IntAct/BioGRID) [PMID 27705803]; NSMCE4A (IntAct/BioGRID) [PMID 28514442, 33961781]; P4HA1 (IntAct/BioGRID) [PMID 27705803]; PCNA (IntAct/DIP/BioGRID) [PMID 21149733]; PELO (IntAct/BioGRID) [PMID 24981860]; PHF10 (IntAct/BioGRID) [PMID 28514442]; PPHLN1 (IntAct/BioGRID) [PMID 28514442, 33961781]; PSMA3 (IntAct/BioGRID) [PMID 27705803]; PSMA5 (IntAct/BioGRID) [PMID 27705803]; PSMA7 (IntAct/BioGRID) [PMID 27705803]; PSMB1 (IntAct/BioGRID) [PMID 27705803]; PSMB2 (IntAct/BioGRID) [PMID 27705803]; PSMB3 (IntAct/BioGRID) [PMID 27705803]; PSMB4 (IntAct/BioGRID) [PMID 27705803]; PSMB5 (IntAct/BioGRID) [PMID 27705803]; PSMB6 (IntAct/BioGRID) [PMID 27705803]; PSMB7 (IntAct/BioGRID) [PMID 27705803]; PSMC1 (IntAct/BioGRID) [PMID 27705803]; PSMC2 (IntAct/BioGRID) [PMID 27705803]; PSMC3 (IntAct/BioGRID) [PMID 27705803]; PSMC4 (IntAct/BioGRID) [PMID 27705803]; PSMC5 (IntAct/BioGRID) [PMID 27705803]; PSMC6 (IntAct/BioGRID) [PMID 27705803]; PSMD11 (IntAct/BioGRID) [PMID 27705803].
L3MBTL1 interacts with PSMD14 (IntAct/BioGRID) [PMID 27705803]; PSMD2 (IntAct/BioGRID) [PMID 27705803]; PSMD3 (IntAct/BioGRID) [PMID 27705803]; PSMD6 (IntAct/BioGRID) [PMID 27705803]; PSMD7 (IntAct/BioGRID) [PMID 27705803]; RB1 (IntAct/BioGRID/HPRD) [PMID 17540172]; RBM39 (IntAct/BioGRID) [PMID 27705803]; REST (DIP) [PMID 17468742]; RIGI (BioGRID) [PMID 32513696]; RING1 (DIP) [PMID 17468742]; RNF2 (DIP) [PMID 17468742]; RPL36A (IntAct/BioGRID) [PMID 24981860]; RPS15 (IntAct/BioGRID) [PMID 24981860]; RPS27A (DIP) [PMID 22120668]; RPS29 (IntAct/BioGRID) [PMID 24981860]; SALL2 (IntAct/BioGRID) [PMID 28514442]; SAMD11 (IntAct/BioGRID) [PMID 28514442, 33961781]; SATB2 (IntAct/BioGRID) [PMID 28514442, 33961781]; SETD7 (BioGRID) [PMID 18408754]; SSR1 (IntAct/BioGRID) [PMID 27705803]; SSR4 (IntAct/BioGRID) [PMID 27705803]; SUCLA2 (IntAct/BioGRID) [PMID 27705803]; SUPT16H (IntAct/BioGRID) [PMID 28514442, 33961781]; TASOR2 (IntAct/BioGRID) [PMID 28514442, 33961781]; TFDP1 (DIP) [PMID 17468742].
L3MBTL1 interacts with TIMM50 (IntAct/BioGRID) [PMID 27705803]; TIPRL (IntAct/BioGRID) [PMID 24981860]; TP53 (BioGRID) [PMID 20870725]; TP73 (IntAct/BioGRID) [PMID 28514442, 33961781]; TRIM28 (IntAct/BioGRID) [PMID 27705803]; TUBA1C (IntAct/BioGRID) [PMID 27705803]; TUBB2B (IntAct/BioGRID) [PMID 27705803]; TUBB6 (IntAct/BioGRID) [PMID 27705803]; UBA52 (DIP) [PMID 22120668]; UBB (DIP) [PMID 22120668]; UBC (IntAct/DIP) [PMID 22120668]; VCP (IntAct/DIP/BioGRID) [PMID 22120668, 23652004]; WDR49 (BioGRID) [PMID 33961781]; WIZ (IntAct/BioGRID) [PMID 28514442, 33961781]; YBEY (IntAct/BioGRID) [PMID 24981860]; ZBTB34 (IntAct/BioGRID) [PMID 28514442]; ZKSCAN1 (IntAct/BioGRID) [PMID 24981860]; ZNF146 (IntAct/BioGRID) [PMID 24981860]; ZNF195 (IntAct/BioGRID) [PMID 28514442, 33961781]; ZNF281 (IntAct/BioGRID) [PMID 27705803, 28514442, 33961781]; ZNF324 (IntAct/BioGRID) [PMID 28514442]; ZNF644 (IntAct/BioGRID) [PMID 28514442, 33961781].
L3MBTL1 is in a complex with CBX3 (IntAct) [PMID 14681455]; RB1 (IntAct) [PMID 14681455].